# Prostate_Ashida04_98genes

Organism: Homo sapiens
Source: GeneSigDB
Tissue: Prostate
Study organism: Human
Platform: Custom cDNA Array
Source paper: PMID 15342375, Table41

Table 4 Down-regulated genes in the transition from PIN to PC

Genes (90):
- AC110814.1
- ADIRF (adipogenesis regulatory factor)
- APCDD1 (APC down-regulated 1)
- APOL1 (apolipoprotein L1)
- ATF3 (activating transcription factor 3)
- CAPG (capping actin protein, gelsolin like)
- CAV2 (caveolin 2)
- CCND2 (cyclin D2)
- CD2 (CD2 molecule)
- CDC14B (cell division cycle 14B)
- CHST15 (carbohydrate sulfotransferase 15)
- CIB2 (calcium and integrin binding family member 2)
- COL6A1 (collagen type VI alpha 1 chain)
- CPLX3 (complexin 3)
- CTSB (cathepsin B)
- CYP1B1 (cytochrome P450 family 1 subfamily B member 1)
- CYP27A1 (cytochrome P450 family 27 subfamily A member 1)
- CYP3A5 (cytochrome P450 family 3 subfamily A member 5)
- DMKN (dermokine)
- DUSP6 (dual specificity phosphatase 6)
- ELF4 (E74 like ETS transcription factor 4)
- EXPH5 (exophilin 5)
- FAM3D (FAM3 metabolism regulating signaling molecule D)
- FCGBP (Fc gamma binding protein)
- FRAS1 (Fraser extracellular matrix complex subunit 1)
- FRY (FRY microtubule binding protein)
- GADD45A (growth arrest and DNA damage inducible alpha)
- GBP1 (guanylate binding protein 1)
- GJA1 (gap junction protein alpha 1)
- GNAI2 (G protein subunit alpha i2)
- GPD1L (glycerol-3-phosphate dehydrogenase 1 like)
- GPRASP1 (G protein-coupled receptor associated sorting protein 1)
- GSTM1 (glutathione S-transferase mu 1)
- HLA-DQA1 (major histocompatibility complex, class II, DQ alpha 1)
- HLA-F (major histocompatibility complex, class I, F)
- HOXB3 (homeobox B3)
- HSD11B2 (hydroxysteroid 11-beta dehydrogenase 2)
- ID2 (inhibitor of DNA binding 2)
- ID4 (inhibitor of DNA binding 4)
- ITGB2 (integrin subunit beta 2)
- ITGB8 (integrin subunit beta 8)
- KCNMB1 (potassium calcium-activated channel subfamily M regulatory beta subunit 1)
- KLF10 (KLF transcription factor 10)
- LAMB2 (laminin subunit beta 2)
- LDHB (lactate dehydrogenase B)
- LGALS3 (galectin 3)
- LGALS3BP (galectin 3 binding protein)
- LMNA (lamin A/C)
- LPAR6 (lysophosphatidic acid receptor 6)
- LPGAT1 (lysophosphatidylglycerol acyltransferase 1)
- MAGED4 (MAGE family member D4)
- MAML2 (mastermind like transcriptional coactivator 2)
- MEF2C (myocyte enhancer factor 2C)
- MEIS2 (Meis homeobox 2)
- MPZL2 (myelin protein zero like 2)
- MXRA7 (matrix remodeling associated 7)
- MYOF (myoferlin)
- NEFH (neurofilament heavy chain)
- NHS (NHS actin remodeling regulator)
- OAT (ornithine aminotransferase)
- PAK1 (p21 (RAC1) activated kinase 1)
- PDK4 (pyruvate dehydrogenase kinase 4)
- PLA2G2A (phospholipase A2 group IIA)
- PLAU (plasminogen activator, urokinase)
- PLEKHO1 (pleckstrin homology domain containing O1)
- SCRN1 (secernin 1)
- SENP1 (SUMO specific peptidase 1)
- SFN (stratifin)
- SIK1 (salt inducible kinase 1)
- SLA (Src like adaptor)
- SLC15A2 (solute carrier family 15 member 2)
- SOBP (sine oculis binding protein homolog)
- SORL1 (sortilin related receptor 1)
- STOM (stomatin)
- TGIF2 (TGFB induced factor homeobox 2)
- TGM4 (transglutaminase 4)
- TIMP1 (TIMP metallopeptidase inhibitor 1)
- TJAP1 (tight junction associated protein 1)
- TNNT1 (troponin T1, slow skeletal type)
- TP63 (tumor protein p63)
- TRAF3IP2 (TRAF3 interacting protein 2)
- TSPAN8 (tetraspanin 8)
- USP11 (ubiquitin specific peptidase 11)
- VAMP5 (vesicle associated membrane protein 5)
- VILL (villin like)
- VIM (vimentin)
- WNK2 (WNK lysine deficient protein kinase 2)
- ZFP36 (ZFP36 zinc finger CCCH-type)
- ZNF655 (zinc finger protein 655)
- ZNF711 (ZFX family zinc finger ZNF711)
